# NAIF1 (nuclear apoptosis inducing factor 1)

Organism: Homo sapiens
Source: ChEA3 tissue library, circulatory
Content: genes co-expressed with the factor in samples of this tissue

Co-expressed genes (300):
TOP3B, RAB40C, HIC2, WDR25, TSSC4, NELFA, AFG2B, RPUSD2, LBX2, SCO2, ZSWIM3, GTF2F1, ZNHIT2, SNAPC4, PIAS4, ZNF653, HDDC3, TIGD5, TNIP2, ZNF205, ATRIP, ABT1, BRPF1, ZNF324, HGS,
GNB1L, IPPK, NUDT16L1, TIMM29, CDK5R1, ZNF696, ADPRS, MON1A, EPOP, NFKBIL1, VPS37D, ENKD1, FSD1, CTB-50L17.10, LRRC24, TFIP11, FAM50B, ZKSCAN4, UBXN1, BORCS6, DOLPP1, IRF2BP1, ALKBH4, CFAP45, TBCC,
ESS2, INO80B, GALE, TUT1, CDC37, FAM32A, CACTIN, UNC93B1, RPL13AP20, PPP1R37, INCA1, HEXIM2, HTRA2, DENND6B, NUDT18, REXO4, ZNF576, CCDC71, MED26, INTS15, CLBA1, ZNF48, ATG4B, ZNF581, BCAN,
INTS5, OSBPL7, LRSAM1, ASMTL, DGCR8, TRMT1, TMEM161A, TTC38, OVCA2, ECSIT, COMMD5, ZFPL1, ZNF282, ARL8A, BAD, METTL13, LMAN2, TACO1, LRRC47, MRPL34, TSSK5P, GALK1, ZNF79, LRRC14, COMT,
TRIP6, ZBTB17, IL4I1, RNF40, ZGPAT, NANOS3, RNF31, ZBTB42, TMEM11, QRICH2, ZNF707, ABHD16A, RP11-793I11.1, UQCC4, ZNF174, ELL3, ETNK2, CPLANE2, FAM53A, L3MBTL2, CTDP1, WHR1, KMT5C, ZNF341, UNC45A,
ORAI1, ZBTB9, PARS2, RP9, PPP1R3F, GPS2, AP5Z1, ZNF768, LRRC27, SUGP1, CASTOR1, SHISA5, PEX14, RHBDD3, PEX10, NOXA1, CMTM8, ANO7L1, FZR1, DNAAF19, SUPT5H, PLK3, MBD1, MTCH1, PPAN-P2RY11,
EIPR1, PAOX, TPRN, FARSA, NFKBIE, DDX49, RBM10, MOB2, ZBTB39, SPHK2, APBB1, PYCARD, AEN, FRS3, ZNF425, C1orf35, OXLD1, TMEM102, ALX3, TMEM250, FKBPL, SIRT6, BRD1, CEP164, PHRF1,
PLEKHF1, TUSC2, UBE2O, PRADC1, SLX9, CCDC137, EMC6, RFLNA, B3GALT6, DNAJC5, AKAP8, GMEB2, SELENOO, TMEM203, USP20, C17orf100, ANKRD24, RABEP2, IZUMO4, GOLGA8H, ZNF775, ZNF574, C19orf44, FBXL14, SIGIRR,
ZNF598, CXXC1, KAT5, SAP30BP, ZNRD2, TRIM68, ZNF517, ZNF232, CCDC51, BBC3, SLC9A5, CAMK1, TTC9C, TMEM51, KRTAP5-2, UBTD1, ELL, GET4, ZNF646, ZSCAN2, TTLL11, TRIM46, NUS1P1, PWWP2B, ZNF771,
AUP1, ZNF324B, SMARCD2, SUMO2P17, TMEM121, BORCS8-MEF2B, IQCE, RRP12, TREX1, CLP1, RPL19, FNDC11, HSD17B1, GOLGA2P10, PPP4C, P4HTM, TMEM115, KDM8, DAPK3, DHX16, ZNF837, STK11, SCAND1, DDRGK1, GCC1,
DNAJB12, MIGA2, CDC34, RP11-45M22.4, GCDH, AOC2, NADK, RP11-411B6.6, C16orf95, HSD11B1L, ADCK5, CBARP, SPINDOC, AIP, RNF166, PLCH2, ZBTB48, EPHA2, VILL, MIEF2, RBCK1, ZNF319, UBE2J2, TEN1, TOR4A,
ARMC5, UQCC3, SGTA, GPAA1P1, STX5, NPFFR2, PKN1, RGS19, TBKBP1, VPS72, PDLIM4, FLII, SOX15, MAD1L1, RASL10A, TCEA2, TMCC2, SIRT4, FCHO1, SART1, ANKRD54, PEX16, CCDC157, ZNF526, STX1A
